microRNA set: potassium ion import across plasma membrane (GO:1990573)
Species: Homo sapiens
Database: miEAA, GO Annotations indirect mature

microRNAs (617):
hsa-miR-5088-3p, hsa-miR-1205, hsa-miR-8076, hsa-miR-302c-3p, hsa-miR-5588-5p, hsa-miR-3199, hsa-miR-152-5p, hsa-miR-4688, hsa-miR-2277-3p, hsa-miR-556-3p, hsa-miR-3116, hsa-let-7e-5p, hsa-miR-875-3p, hsa-miR-203a-3p, hsa-miR-5011-5p, hsa-miR-4492, hsa-miR-155-5p, hsa-miR-7976, hsa-miR-6780b-3p, hsa-miR-4656, hsa-miR-758-5p, hsa-miR-507, hsa-miR-4726-3p, hsa-miR-5695, hsa-miR-378b,
hsa-miR-4453, hsa-miR-548d-3p, hsa-miR-6720-5p, hsa-miR-7-5p, hsa-miR-34b-5p, hsa-miR-372-3p, hsa-miR-6781-3p, hsa-miR-3664-3p, hsa-miR-4645-5p, hsa-miR-192-5p, hsa-miR-301b-3p, hsa-miR-4723-5p, hsa-miR-92a-3p, hsa-miR-19b-3p, hsa-miR-1307-3p, hsa-miR-329-3p, hsa-miR-4479, hsa-miR-1291, hsa-miR-548s, hsa-miR-651-3p, hsa-miR-128-3p, hsa-miR-6757-3p, hsa-miR-645, hsa-miR-331-5p, hsa-miR-4284,
hsa-miR-502-3p, hsa-miR-6873-3p, hsa-miR-4438, hsa-miR-4646-3p, hsa-miR-412-3p, hsa-miR-196b-5p, hsa-miR-3682-5p, hsa-miR-148b-3p, hsa-miR-4509, hsa-miR-6845-3p, hsa-miR-676-3p, hsa-miR-3155a, hsa-miR-6792-3p, hsa-miR-328-5p, hsa-miR-6499-3p, hsa-miR-3191-3p, hsa-miR-378f, hsa-miR-4731-5p, hsa-miR-519e-5p, hsa-miR-20b-5p, hsa-miR-520c-3p, hsa-miR-4279, hsa-miR-33b-3p, hsa-miR-6753-5p, hsa-miR-671-5p,
hsa-miR-16-5p, hsa-miR-1271-3p, hsa-miR-411-3p, hsa-miR-4753-3p, hsa-miR-6741-3p, hsa-miR-6826-3p, hsa-miR-1915-3p, hsa-miR-520b-3p, hsa-miR-1587, hsa-miR-1912-3p, hsa-miR-4426, hsa-miR-1468-3p, hsa-miR-766-3p, hsa-miR-1-3p, hsa-miR-4498, hsa-miR-218-2-3p, hsa-miR-3655, hsa-miR-4712-5p, hsa-miR-5001-3p, hsa-miR-3667-3p, hsa-miR-629-3p, hsa-miR-5703, hsa-miR-378h, hsa-miR-5001-5p, hsa-miR-4697-3p,
hsa-miR-92b-3p, hsa-miR-6503-3p, hsa-miR-1976, hsa-miR-193b-3p, hsa-miR-1909-3p, hsa-miR-1272, hsa-miR-378a-3p, hsa-miR-4770, hsa-miR-328-3p, hsa-miR-126-3p, hsa-miR-510-5p, hsa-miR-4511, hsa-miR-6883-3p, hsa-miR-378i, hsa-miR-4720-5p, hsa-miR-6842-3p, hsa-miR-4476, hsa-miR-340-5p, hsa-miR-512-5p, hsa-miR-6802-3p, hsa-miR-4799-5p, hsa-miR-132-3p, hsa-miR-548au-3p, hsa-miR-519b-3p, hsa-miR-3171,
hsa-miR-20a-5p, hsa-miR-1295b-5p, hsa-miR-5195-5p, hsa-miR-519c-3p, hsa-miR-548z, hsa-miR-454-5p, hsa-miR-2276-5p, hsa-miR-3160-5p, hsa-miR-129-5p, hsa-miR-4434, hsa-let-7b-5p, hsa-miR-93-5p, hsa-miR-3675-3p, hsa-miR-770-5p, hsa-miR-1247-3p, hsa-miR-4435, hsa-miR-617, hsa-miR-4446-3p, hsa-miR-4276, hsa-miR-450b-5p, hsa-miR-4322, hsa-miR-1233-3p, hsa-miR-454-3p, hsa-miR-7977, hsa-miR-4257,
hsa-miR-1288-3p, hsa-miR-885-3p, hsa-miR-106a-5p, hsa-miR-4741, hsa-miR-2682-5p, hsa-miR-1253, hsa-miR-5681b, hsa-miR-760, hsa-miR-708-5p, hsa-miR-3685, hsa-miR-4655-5p, hsa-miR-512-3p, hsa-miR-1281, hsa-miR-6077, hsa-miR-6727-3p, hsa-miR-4263, hsa-miR-6778-3p, hsa-miR-6811-3p, hsa-miR-196a-3p, hsa-miR-383-5p, hsa-miR-4793-5p, hsa-miR-4665-5p, hsa-miR-5089-5p, hsa-miR-431-5p, hsa-miR-5701,
hsa-miR-6128, hsa-miR-302e, hsa-miR-708-3p, hsa-miR-548ao-3p, hsa-miR-4667-3p, hsa-miR-2355-3p, hsa-miR-1286, hsa-miR-148a-3p, hsa-miR-4673, hsa-miR-922, hsa-miR-1227-3p, hsa-miR-6847-3p, hsa-miR-223-3p, hsa-miR-519e-3p, hsa-miR-574-5p, hsa-miR-588, hsa-miR-4433b-5p, hsa-miR-5680, hsa-miR-133a-3p, hsa-miR-6868-3p, hsa-miR-18a-5p, hsa-miR-374a-3p, hsa-miR-1237-5p, hsa-miR-146b-3p, hsa-miR-548ac,
hsa-miR-3190-3p, hsa-miR-6764-5p, hsa-miR-514a-3p, hsa-miR-578, hsa-miR-339-5p, hsa-miR-6773-5p, hsa-miR-6506-5p, hsa-miR-3194-5p, hsa-miR-4524b-3p, hsa-miR-493-5p, hsa-miR-550a-3-5p, hsa-miR-6817-3p, hsa-miR-302b-3p, hsa-miR-3147, hsa-miR-4287, hsa-miR-1273h-3p, hsa-miR-548n, hsa-miR-7106-5p, hsa-miR-4748, hsa-miR-4680-5p, hsa-miR-4281, hsa-miR-8485, hsa-miR-1197, hsa-miR-527, hsa-miR-5689,
hsa-miR-511-3p, hsa-miR-30a-5p, hsa-miR-335-5p, hsa-miR-4662b, hsa-miR-6833-5p, hsa-miR-6889-3p, hsa-miR-890, hsa-miR-548aq-3p, hsa-miR-30d-5p, hsa-miR-224-5p, hsa-miR-4295, hsa-miR-6724-5p, hsa-miR-548h-3p, hsa-miR-548j-3p, hsa-miR-218-5p, hsa-miR-3620-5p, hsa-miR-3155b, hsa-miR-6500-3p, hsa-miR-181a-2-3p, hsa-miR-5193, hsa-miR-3678-3p, hsa-miR-4642, hsa-miR-1277-5p, hsa-miR-206, hsa-miR-4768-3p,
hsa-miR-3187-3p, hsa-miR-378d, hsa-miR-3139, hsa-miR-6810-3p, hsa-miR-23b-3p, hsa-miR-150-5p, hsa-miR-6075, hsa-miR-4755-3p, hsa-miR-3162-3p, hsa-miR-4763-3p, hsa-miR-4685-3p, hsa-miR-6885-5p, hsa-miR-6831-5p, hsa-miR-6795-3p, hsa-miR-136-5p, hsa-miR-642b-3p, hsa-miR-365a-5p, hsa-miR-6843-3p, hsa-miR-518a-5p, hsa-miR-3910, hsa-miR-130b-3p, hsa-miR-8052, hsa-miR-548f-5p, hsa-miR-93-3p, hsa-miR-4313,
hsa-miR-4329, hsa-miR-4724-5p, hsa-miR-548x-5p, hsa-miR-6867-5p, hsa-miR-4433a-3p, hsa-miR-329-5p, hsa-miR-298, hsa-let-7i-5p, hsa-miR-6505-5p, hsa-miR-7515, hsa-miR-4780, hsa-miR-567, hsa-miR-4691-5p, hsa-miR-486-3p, hsa-miR-124-3p, hsa-miR-520d-3p, hsa-miR-4252, hsa-miR-520e-3p, hsa-miR-514b-3p, hsa-miR-5787, hsa-miR-4296, hsa-miR-297, hsa-miR-4731-3p, hsa-miR-484, hsa-miR-1299,
hsa-miR-7113-3p, hsa-miR-509-3-5p, hsa-miR-501-3p, hsa-miR-550a-5p, hsa-miR-197-3p, hsa-miR-203a-5p, hsa-miR-6851-3p, hsa-miR-493-3p, hsa-miR-5003-5p, hsa-miR-4425, hsa-miR-212-3p, hsa-miR-362-3p, hsa-miR-491-3p, hsa-miR-6721-5p, hsa-miR-19a-3p, hsa-miR-6771-3p, hsa-miR-548g-5p, hsa-miR-3180-5p, hsa-miR-5589-3p, hsa-miR-6814-5p, hsa-miR-1225-3p, hsa-miR-762, hsa-miR-4744, hsa-miR-548c-3p, hsa-miR-181d-3p,
hsa-miR-28-5p, hsa-miR-4684-5p, hsa-miR-99a-5p, hsa-miR-3124-3p, hsa-miR-6823-5p, hsa-miR-425-3p, hsa-miR-7110-3p, hsa-miR-302a-3p, hsa-miR-4647, hsa-miR-1228-3p, hsa-miR-941, hsa-miR-155-3p, hsa-miR-660-3p, hsa-miR-223-5p, hsa-miR-152-3p, hsa-miR-4267, hsa-miR-6887-3p, hsa-miR-6847-5p, hsa-miR-6719-3p, hsa-miR-182-3p, hsa-miR-4514, hsa-miR-520g-3p, hsa-miR-6749-3p, hsa-miR-6754-3p, hsa-miR-4436b-3p,
hsa-miR-4464, hsa-miR-27b-5p, hsa-miR-548am-3p, hsa-miR-586, hsa-miR-5580-3p, hsa-miR-548bb-3p, hsa-miR-4795-5p, hsa-miR-509-5p, hsa-miR-6876-5p, hsa-miR-6848-3p, hsa-miR-1224-3p, hsa-miR-642a-3p, hsa-miR-1250-5p, hsa-miR-597-3p, hsa-miR-519a-3p, hsa-miR-8073, hsa-miR-4505, hsa-miR-937-5p, hsa-miR-17-5p, hsa-miR-888-3p, hsa-miR-6124, hsa-miR-548t-5p, hsa-miR-1304-3p, hsa-miR-1203, hsa-miR-221-5p,
hsa-miR-384, hsa-miR-25-3p, hsa-miR-1911-3p, hsa-miR-133b, hsa-miR-515-3p, hsa-miR-6832-5p, hsa-miR-5003-3p, hsa-miR-363-3p, hsa-miR-6516-5p, hsa-miR-3943, hsa-miR-302a-5p, hsa-miR-6827-5p, hsa-miR-373-3p, hsa-miR-576-5p, hsa-miR-4801, hsa-miR-6827-3p, hsa-miR-378e, hsa-miR-4488, hsa-miR-10a-5p, hsa-miR-6825-5p, hsa-miR-3157-5p, hsa-miR-3680-3p, hsa-miR-1470, hsa-miR-3148, hsa-miR-3666,
hsa-miR-7111-5p, hsa-miR-520a-5p, hsa-miR-202-3p, hsa-miR-584-5p, hsa-miR-3909, hsa-miR-6801-3p, hsa-miR-151a-3p, hsa-miR-7107-5p, hsa-miR-98-5p, hsa-miR-942-5p, hsa-miR-557, hsa-miR-5690, hsa-miR-106b-5p, hsa-miR-6879-5p, hsa-miR-323a-5p, hsa-miR-3614-5p, hsa-miR-548ah-3p, hsa-miR-361-5p, hsa-miR-888-5p, hsa-miR-619-5p, hsa-miR-1207-5p, hsa-miR-7151-3p, hsa-miR-6849-3p, hsa-miR-6079, hsa-miR-186-5p,
hsa-miR-7702, hsa-miR-4768-5p, hsa-miR-4698, hsa-miR-4668-5p, hsa-miR-4697-5p, hsa-let-7d-5p, hsa-miR-6864-5p, hsa-miR-4538, hsa-miR-4638-5p, hsa-miR-4525, hsa-miR-367-3p, hsa-miR-4722-5p, hsa-miR-637, hsa-miR-4675, hsa-miR-122-5p, hsa-miR-4286, hsa-miR-1322, hsa-miR-302d-3p, hsa-miR-3690, hsa-miR-605-5p, hsa-miR-6514-3p, hsa-miR-3941, hsa-miR-4325, hsa-miR-190a-3p, hsa-miR-3978,
hsa-miR-6516-3p, hsa-miR-935, hsa-miR-652-3p, hsa-miR-5702, hsa-miR-6807-5p, hsa-miR-143-3p, hsa-miR-4799-3p, hsa-miR-613, hsa-miR-6870-5p, hsa-miR-4633-5p, hsa-miR-6086, hsa-miR-625-5p, hsa-miR-186-3p, hsa-miR-6840-3p, hsa-miR-520h, hsa-miR-498-5p, hsa-miR-411-5p, hsa-miR-510-3p, hsa-let-7g-5p, hsa-miR-2682-3p, hsa-miR-130a-3p, hsa-miR-7-1-3p, hsa-miR-6752-3p, hsa-miR-26b-5p, hsa-miR-6828-5p,
hsa-miR-7114-5p, hsa-let-7f-5p, hsa-miR-7703, hsa-miR-205-5p, hsa-miR-4632-5p, hsa-miR-7850-5p, hsa-miR-6775-3p, hsa-miR-873-5p, hsa-miR-519d-3p, hsa-miR-4707-3p, hsa-miR-4692, hsa-miR-3178, hsa-miR-520f-3p, hsa-miR-4781-3p, hsa-miR-6089, hsa-miR-8088, hsa-miR-4725-5p, hsa-miR-5589-5p, hsa-miR-4789-3p, hsa-miR-3652, hsa-miR-5196-3p, hsa-miR-301a-3p, hsa-miR-3927-3p, hsa-miR-4430, hsa-miR-7843-5p,
hsa-miR-4701-5p, hsa-miR-422a, hsa-miR-2276-3p, hsa-miR-4285, hsa-miR-320a-3p, hsa-miR-548az-5p, hsa-miR-122-3p, hsa-miR-6867-3p, hsa-miR-488-3p, hsa-miR-4458, hsa-miR-3127-3p, hsa-miR-525-5p, hsa-miR-4714-3p, hsa-miR-6829-5p, hsa-miR-4524a-3p, hsa-miR-100-5p, hsa-miR-5571-5p, hsa-miR-4761-5p, hsa-miR-603, hsa-miR-6821-5p, hsa-miR-26a-5p, hsa-miR-4747-3p, hsa-miR-365b-5p, hsa-miR-5694, hsa-miR-3179,
hsa-miR-4722-3p, hsa-miR-378c, hsa-miR-4742-3p, hsa-miR-520a-3p, hsa-miR-6088, hsa-miR-4500, hsa-miR-548ae-3p, hsa-miR-548x-3p, hsa-miR-548aj-5p, hsa-miR-1914-5p, hsa-miR-6852-3p, hsa-miR-3646, hsa-miR-4469, hsa-miR-2115-3p, hsa-miR-6803-3p, hsa-miR-130b-5p, hsa-miR-6779-3p, hsa-miR-542-3p, hsa-miR-6811-5p, hsa-miR-548aw, hsa-miR-765, hsa-miR-519d-5p, hsa-miR-623, hsa-miR-34a-5p, hsa-miR-210-3p,
hsa-miR-5586-5p, hsa-miR-4778-3p, hsa-miR-1289, hsa-miR-515-5p, hsa-miR-5009-3p, hsa-miR-550b-2-5p, hsa-miR-4789-5p, hsa-miR-1275, hsa-miR-6722-3p, hsa-miR-1234-3p, hsa-miR-4719, hsa-miR-6875-3p, hsa-miR-4418, hsa-miR-6085, hsa-miR-6890-3p, hsa-miR-4312, hsa-miR-2467-3p, hsa-miR-32-5p, hsa-miR-6756-3p, hsa-miR-4516, hsa-miR-513b-3p, hsa-miR-216b-5p, hsa-miR-6735-5p, hsa-miR-449c-5p, hsa-miR-4668-3p,
hsa-miR-4708-5p, hsa-miR-548aj-3p, hsa-miR-6833-3p, hsa-miR-6509-5p, hsa-miR-6870-3p, hsa-miR-455-3p, hsa-miR-6830-5p, hsa-miR-377-5p, hsa-miR-6512-3p, hsa-miR-433-5p, hsa-miR-3133, hsa-miR-214-5p, hsa-miR-331-3p, hsa-let-7c-5p, hsa-miR-24-3p, hsa-miR-526b-3p, hsa-miR-142-3p, hsa-miR-6511b-5p, hsa-miR-4999-5p, hsa-miR-9-5p, hsa-miR-4746-3p, hsa-miR-8087, hsa-miR-196a-5p, hsa-miR-4433a-5p, hsa-miR-5010-5p,
hsa-miR-126-5p, hsa-miR-5189-3p, hsa-miR-3924, hsa-miR-4716-5p, hsa-miR-379-3p, hsa-miR-340-3p, hsa-miR-4795-3p, hsa-miR-4485-5p, hsa-miR-296-5p, hsa-miR-5004-3p, hsa-miR-29b-1-5p, hsa-miR-4265, hsa-miR-6734-3p, hsa-miR-5698, hsa-miR-6504-3p, hsa-let-7a-5p, hsa-miR-4635
